Organism: Gallus gallus
Source: Gene Ontology annotations
Aspect: molecular function
Evidence codes: IBA biological aspect of ancestor; IEA electronic annotation

Genes annotated directly (3):
- BST1 (bone marrow stromal cell antigen 1): enables, IEA; IBA
- CD38 (CD38 molecule): enables, IEA; IBA
- SARM1 (sterile alpha and TIR motif containing 1): enables, IEA

GO term: NAD+ nucleosidase activity, cyclic ADP-ribose generating
Catalysis of the reaction: NAD+ + H2O = ADP-D-ribose + nicotinamide + H+, in a two step reaction: first an ADP-ribosyl cyclase reaction to synthesise cyclic ADP-ribose, followed by a cyclic ADP-ribose hydrolase reaction to generate (linear) ADP-ribose.
Identifier: GO:0061809
Synonyms: ADP-ribosyl cyclase/cyclic ADP-ribose hydrolase
Parent terms: is a hydrolase activity, hydrolyzing N-glycosyl compounds
